Organism: Homo sapiens
Source: Alliance of Genome Resources disease annotations
Evidence codes: IAGP association of genotype and phenotype

Associated genes (1):
- RBM8A (RNA binding motif protein 8A): implicated, IAGP

Disease: thrombocytopenia-absent radius syndrome
A chromosomal deletion syndrome that is characterized by absence of the radius bone and platelet deficiency and bilateral absence of the radii with the presence of both thumbs and generally transient thrombocytopenia (less than 50 platelets/nL) and that has material basis in compound heterozygosity for a rare null mutation involving the RBM8A gene on chromosome 1q12 on 1 allele and 1 of 2 low-frequency noncoding single-nucleotide polymorphisms in RBM8A on the other.
Identifier: DOID:14699
Synonyms: absent radii and thrombocytopenia; chromosome 1q21.1 deletion syndrome, 200-Kb; radial aplasia-amegakaryocytic thrombocytopenia; radial aplasia-thrombocytopenia syndrome; TAR; TAR syndrome
Parent terms: is a autosomal recessive disease; is a chromosomal deletion syndrome; is a thrombocytopenia; is a Congenital Upper Extremity Deformities
